Organism: Mus musculus
Source: Gene Ontology annotations
Aspect: biological process
Evidence codes: IDA direct assay; IMP mutant phenotype

Genes annotated directly (5):
- Ces1d (carboxylesterase 1D): acts upstream of or within, IMP (has input Ucp1) PMID:30862682
- Mcrip2 (MAPK regulated corepressor interacting protein 2): acts upstream of or within, IMP PMID:34088848
- Pparg (peroxisome proliferator activated receptor gamma): acts upstream of or within, IMP PMID:30862682
- Igf2bp2 (insulin-like growth factor 2 mRNA binding protein 2): acts upstream of or within, IMP PMID:25863250
- Clstn3 (calsyntenin 3): involved in, IDA PMID:36477540

GO term: cold-induced thermogenesis
The process by which heat is generated by increasing metabolism in response to cold ambient temperatures in order to maintain a stable core body temperature.
Identifier: GO:0106106
Parent terms: is a adaptive thermogenesis
